Organism: Homo sapiens
Source: ChIP-Atlas target genes
Method: ChIP-seq peaks within 1 kb of the transcription start site, averaged over public experiments; at most 1,000 genes are listed

Genes ranked by mean peak score (61):
CASC3, STAT6, RAB5B, CYP4F11, TEX19, ZNF438, WASF2, E2F5, BCL9, UBE2QL1, ZNF773, COL6A1, ZNF260, ZNF527, ZNF233, ESPNL, DCP1B, ZNF565, ZNF146, ZNF829, ZNF568, RSPH4A, FGD3, TSHZ2, ARSA,
POLR2J3, UBE2I, GPR137, GBA1, CHRNA7, FOXS1, BTN3A2, OBSL1, INHA, RAB7B, CD300A, TMEM259, PTPRU, ZNF850, ACTN2, SPACA6, ZNF790, ZNF345, ASGR2, ODAD2, ZNF529, TMEM98, ARHGAP5, RASD2, ZNF383,
HSPG2, SPRING1, RNFT2, DLGAP3, PRKAR1A, OPN4, SF3A3, ATXN7L2, UBE2B, CDKL3, IGSF21

Factor: ZNF211 (zinc finger protein 211)
